Organism: Saccharomyces cerevisiae S288C
Source: Gene Ontology annotations
Aspect: molecular function
Evidence codes: EXP inferred from experiment; IBA biological aspect of ancestor; IEA electronic annotation; RCA reviewed computational analysis

Genes annotated directly (1):
- ADI1: enables, EXP PMID:15938715; IEA; IBA; RCA (part of L-methionine salvage; occurs in cytosol; has input dioxygen; has input 1-hydroxy-5-(methylthio)-3-oxopent-1-en-2-olate; has output hydron)

GO term: acireductone dioxygenase [iron(II)-requiring] activity
Catalysis of the reaction: 1,2-dihydroxy-5-(methylthio)pent-1-en-3-one + O2 = 4-methylthio-2-oxobutanoate + formate + H+.
Identifier: GO:0010309
Synonyms: 1,2-dihydroxy-3-keto-5-methylthiopentene dioxygenase activity; acireductone dioxygenase (Fe2+-requiring) activity
Parent terms: is a oxidoreductase activity, acting on single donors with incorporation of molecular oxygen, incorporation of two atoms of oxygen
